Organism: Sus scrofa
Source: Gene Ontology annotations
Aspect: molecular function
Evidence codes: EXP inferred from experiment; IEA electronic annotation

Genes annotated directly (1):
- AKR1E2: enables, EXP PMID:9504428; IEA

GO term: 1,5-anhydro-D-fructose reductase activity
Catalysis of the reaction: 1,5-anhydro-D-glucitol + NADP+ = 1,5-anhydro-D-fructose + H+ + NADPH.
Identifier: GO:0050571
Parent terms: is a oxidoreductase activity, acting on the CH-OH group of donors, NAD or NADP as acceptor
